Organism: Homo sapiens
Source: Human Phenotype Ontology gene annotations

Genes with this phenotype in their diseases (1):
- FN1 (fibronectin 1): glomerulopathy with fibronectin deposits 2 (OMIM:601894, 5/5)

Phenotype: Glomerular fibronectin deposits
Accumulation of fibronectin in the glomerulus.
Identifier: HP:6000428
Parent terms: is a Glomerular deposits
